Organism: Homo sapiens
Source: SMPDB, Enrichment Map gene sets

Genes (29):
- CBR1 (carbonyl reductase 1)
- CYP2E1 (cytochrome P450 family 2 subfamily E member 1)
- ALOX15B (arachidonate 15-lipoxygenase type B)
- CYP2C8 (cytochrome P450 family 2 subfamily C member 8)
- LTA4H (leukotriene A4 hydrolase)
- GGT1 (gamma-glutamyltransferase 1)
- CYP4F2 (cytochrome P450 family 4 subfamily F member 2)
- PTGES (prostaglandin E synthase)
- TBXAS1 (thromboxane A synthase 1)
- LTC4S (leukotriene C4 synthase)
- CYP2J2 (cytochrome P450 family 2 subfamily J member 2)
- PTGS2 (prostaglandin-endoperoxide synthase 2)
- PTGIS (prostaglandin I2 synthase)
- CYP2U1 (cytochrome P450 family 2 subfamily U member 1)
- EPHX2 (epoxide hydrolase 2)
- PTGDS (prostaglandin D2 synthase)
- PTGS1 (prostaglandin-endoperoxide synthase 1)
- ALOX12 (arachidonate 12-lipoxygenase, 12S type)
- ALOX15 (arachidonate 15-lipoxygenase)
- CYP4F8 (cytochrome P450 family 4 subfamily F member 8)
- PLA2G4B (phospholipase A2 group IVB)
- ALOX5 (arachidonate 5-lipoxygenase)
- AKR1C3 (aldo-keto reductase family 1 member C3)
- PRXL2B (peroxiredoxin like 2B)
- CYP4A11 (cytochrome P450 family 4 subfamily A member 11)
- CYP2B6 (cytochrome P450 family 2 subfamily B member 6)
- CYP4F3 (cytochrome P450 family 4 subfamily F member 3)
- ALOX12B (arachidonate 12-lipoxygenase, 12R type)
- GPX1 (glutathione peroxidase 1)

Pathway: Diflunisal Action Pathway
Identifier: SMP0000289
